orofaciodigital syndrome XVIII
Xenopus laevis, Alliance of Genome Resources disease annotations

An orofaciodigital syndrome that is characterized by short stature, brachymesophalangy, pre- and postaxial polysyndactyly, and stocky femoral necks, as well as oral anomalies and dysmorphic facial features that has material basis in homozygous mutation in the IFT57 gene on chromosome 3q13.

Identifier: DOID:0060961
Synonyms: IFT57-related condition; OFD18; OFDS XVIII; Oral-facial-digital syndrome type 18; Oral-facial-digital syndrome, type XVIII; Oral-facial-digital syndrome with short stature and brachymesophalangy
Parent terms: is a autosomal recessive disease; is a orofaciodigital syndrome
Evidence codes: IEA electronic annotation

Associated genes (1):
- ift57.S (intraflagellar transport 57 S homeolog): implicated via orthology, IEA based on IFT57 (Hsa)
